microRNA set: GO0023019 signal transduction involved in regulation of gene expression
Species: Mus musculus
Database: miEAA, miRWalk GO mature

microRNAs (10):
mmu-miR-340-5p, mmu-miR-219a-5p, mmu-miR-34b-5p, mmu-miR-223-3p, mmu-miR-124-3p, mmu-miR-1a-3p, mmu-miR-17-5p, mmu-miR-15a-5p, mmu-miR-19b-3p, mmu-miR-362-5p
